# Microphthalmia (MP:0001297)

Organism: Mus musculus
Source: Enrichr library KOMP2 Mouse Phenotypes 2022
Set type: genes associated with a phenotype
Resource: https://www.mousephenotype.org/

Genes (145):
Wdr62 Grtp1 Yipf6 Mvk Gipc3 Akap13 Pdcd7 Pcgf3 Cds1 Rbm22 Med13l Tcf21 Fsd2 Gpatch3 Plcb1 Pdk2 Mcts1 Rtl5 Spred3 Fgfr1op2 Top2a Maf Trak2 Tbx3 Hmox1
Pde11a Chsy1 Psph Foxe3 Tgfbr3 Mmachc Dlgap1 Cxcr4 Nmnat2 Xpo5 Rnf168 Pvrig Zc3h12b Hacd3 Ssr1 Phgdh Anapc15 Bex3 Meis3 Dhcr7 Adsl Pole2 Pla2g2f Mthfd2 Togaram1
Cnpy4 Bmp4 Rexo1 Ubl7 Tacstd2 Acvr2a Kbtbd12 Rb1cc1 Morc4 Vps26c Chst2 Cdh10 Sfmbt2 Pygo2 Nav3 Pex6 Dync1li1 Naa10 Mtf1 Fam53a Pah Ap1s2 Rab11fip2 Mcl1 Pja1
Aldh1a3 Dnmt3b C1qtnf1 Hacd1 Eef1d Cdk4 Shroom3 Tdo2 Ppia Gna15 Sppl3 Ankrd52 Pdcd6ip Btbd7 Axin2 Stim1 Inpp5e Rgl1 Dnase1l3 Gp2 Sptan1 Luc7l Abhd17c C1qtnf12 Dzip1l
Prdm4 Gne Dhx8 Id3 Pex19 Vwc2l Grm3 Sox14 Cand1 Mink1 Aff4 Rac1 Abhd11 Extl3 Ms4a4a Ambn Il25 Tmem209 Kdg4 Faf2 Mark4 Snx3 Ccdc198 Ffar3 Chuk
Oprl1 Asphd1 Klk13 Dnajc5g Fgd1 Pax6 Cox6b1 Bmi1 Mab21l2 Pnkp Stag1 Chrnd Tmc7 Xpo4 Ptp4a1 Cuta Cep135 Gins4 Aloxe3 Mllt10
